# autosomal recessive spinocerebellar ataxia 12

Organism: Mus musculus
Source: Rat Genome Database disease ontology annotations
Evidence codes: IAGP association of genotype and phenotype; ISO sequence orthology

An autosomal recessive cerebellar ataxia that is characterized by onset of generalized seizures in infancy, delayed psychomotor development with mental retardation, and cerebellar ataxia and that has material basis in homozygous mutation in the WWOX gene on chromosome 16q23.

Genes annotated directly (1):
- Wwox (WW domain-containing oxidoreductase): IAGP from MouseDO; ISO from OMIM; ISO from ClinVar PMID:11572989

Identifier: DOID:0080060
Synonyms: SCAR12; spinocerebellar ataxia with mental retardation and epilepsy
Parent terms: is a autosomal recessive cerebellar ataxia; is a intellectual disability; is a epilepsy
